Organism: Danio rerio
Source: Gene Ontology annotations
Aspect: molecular function
Evidence codes: IBA biological aspect of ancestor; IEA electronic annotation; ISS sequence or structural similarity

Genes annotated directly (1):
- agk (acylglycerol kinase): enables, IEA; ISS; IBA

Genes annotated directly: enables, IEA; IBA (6):
- dgkzb
- si:dkey-172j4.3 (si:dkey-172j4.3)
- dgke
- dgkza
- dgki
- dgkaa

Genes annotated directly: enables, IEA (4):
dgkb, dgkg, dgkh, dgkab

GO term: ATP-dependent diacylglycerol kinase activity
Catalysis of the reaction: a 1,2-diacyl-sn-glycerol + ATP = a 1,2-diacyl-sn-glycero-3-phosphate + ADP + H+.
Identifier: GO:0004143
Synonyms: diacylglycerol kinase activity (ATP)
Parent terms: is a lipid kinase activity; is a phosphotransferase activity, alcohol group as acceptor
